GO term: type IV pilus-dependent motility
Species: Pseudomonas aeruginosa PAO1
Database: Gene Ontology annotations
Description: Any process involved in the controlled movement of a bacterial cell which is dependent on the presence of type IV pili. Includes social gliding motility and twitching motility.
Identifier: GO:0043107
Synonyms: TFP-dependent motility; TFP-dependent movement; type 4 pilus-dependent motility; type four pilus-dependent motility
Parent terms: is a cell motility
Aspect: biological process
Evidence codes: IBA biological aspect of ancestor; IDA direct assay; IEA electronic annotation; IMP mutant phenotype; TAS traceable author statement

Genes annotated directly (25):
- lon (Lon protease): involved in, IMP PMID:17259618
- tonB: involved in, IMP PMID:17623027
- pilE (type 4 fimbrial biogenesis protein PilE): involved in, IMP PMID:20338182
- waaL (O-antigen ligase WaaL): involved in, IMP PMID:15838026
- pilP (type 4 fimbrial biogenesis protein PilP): involved in, IMP PMID:19857645; IMP PMID:22053789; IMP PMID:23457250; IMP PMID:7565110
- algR (alginate biosynthesis regulatory protein AlgR): involved in, IMP PMID:17158671
- pilX (type 4 fimbrial biogenesis protein PilX): involved in, IMP PMID:20338182
- pilW (type 4 fimbrial biogenesis protein PilW): involved in, IMP PMID:20338182
- ccmF (cytochrome c-type biogenesis protein CcmF): involved in, IMP PMID:16824107
- pilN (type 4 fimbrial biogenesis protein PilN): involved in, IMP PMID:19857645; IMP PMID:7565110; IBA
- amrZ (alginate and motility regulator Z): involved in, IMP PMID:16352829
- pilV (type 4 fimbrial biogenesis protein PilV): involved in, IMP PMID:20338182
- pilO (type 4 fimbrial biogenesis protein PilO): involved in, IMP PMID:19857645; IMP PMID:22053789; IMP PMID:23457250; IEA
- PA1242 (hypothetical protein): involved in, IMP PMID:24376018
- pilA (type 4 fimbrial protein PilA): involved in, IDA PMID:12933890; IMP PMID:9224878; IBA
- pilY2 (type 4 fimbrial biogenesis protein PilY2): involved in, IMP PMID:20338182
- fimU (type 4 fimbrial biogenesis protein FimU): involved in, IMP PMID:20338182
- pilY1 (type 4 fimbrial biogenesis protein PilY1): involved in, IMP PMID:20338182
- pilB (type 4 fimbrial biogenesis protein PilB): involved in, IDA PMID:1671384; IMP PMID:25049409
- pilM (type 4 fimbrial biogenesis protein PilM): involved in, IMP PMID:19857645; IMP PMID:7565110; IBA
- pilF (type 4 fimbrial biogenesis protein PilF): involved in, IDA PMID:18776008; IMP PMID:23547883; IMP PMID:8973346
- ccmC (heme exporter protein CcmC): involved in, IMP PMID:16824107
- dnaK (molecular chaperone DnaK): involved in, IMP PMID:28758636
- pilT (twitching motility protein PilT): involved in, TAS PMID:20595000
- pilU (twitching motility protein PilU): involved in, IMP PMID:7854122; IBA
